Organism: Homo sapiens
Source: GeneSigDB
Tissue: Lung
Study organism: Human
Platform: affy_U133Plus2
Source paper: PMID 17426248, TableS2a1

Genes (33):
- LILRA4 (leukocyte immunoglobulin like receptor A4)
- DOK6 (docking protein 6)
- LENG8 (leukocyte receptor cluster member 8)
- CNDP2 (carnosine dipeptidase 2)
- SEC11C (SEC11 homolog C, signal peptidase complex subunit)
- RAX (retina and anterior neural fold homeobox)
- ATP8B1 (ATPase phospholipid transporting 8B1)
- LILRA5 (leukocyte immunoglobulin like receptor A5)
- CPLX4 (complexin 4)
- FECH (ferrochelatase)
- CNDP1 (carnosine dipeptidase 1)
- CDH7 (cadherin 7)
- LMAN1 (lectin, mannose binding 1)
- ONECUT2 (one cut homeobox 2)
- ZNF532 (zinc finger protein 532)
- CDC42EP5 (CDC42 effector protein 5)
- ALPK2 (alpha kinase 2)
- MALT1 (MALT1 paracaspase)
- TTYH1 (tweety family member 1)
- BCL2 (BCL2 apoptosis regulator)
- PMAIP1 (phorbol-12-myristate-13-acetate-induced protein 1)
- PHLPP1 (PH domain and leucine rich repeat protein phosphatase 1)
- LAIR1 (leukocyte associated immunoglobulin like receptor 1)
- ST8SIA3 (ST8 alpha-N-acetyl-neuraminide alpha-2,8-sialyltransferase 3)
- NARS1 (asparaginyl-tRNA synthetase 1)
- LENG9 (leukocyte receptor cluster member 9)
- LAIR2 (leukocyte associated immunoglobulin like receptor 2)
- NEDD4L (NEDD4 like E3 ubiquitin protein ligase)
- ZCCHC2 (zinc finger CCHC-type containing 2)
- CCBE1 (collagen and calcium binding EGF domains 1)
- LILRA3 (leukocyte immunoglobulin like receptor A3)
- GRP (gastrin releasing peptide)
- DIPK1C (divergent protein kinase domain 1C)

Signature: Lung_Olejniczak07_36genes
Table S2a All Genes in regions longer than three contiguous SNPs with a p-value < 0.02 Only regions related to copy number gains for the sensitive cell lines are listed. Of the two regions the average copy number difference between sensitive and resistant cell lines is largest for the region on chromosome 18
